# mdf-2

Organism: Caenorhabditis elegans
Source: WormEnrichr library PPI Hubs BioGRID 2018
Set type: interaction partners of the named gene

Genes (24):
air-1, aps-1, cpr-4, csn-5, dlat-1, ebp-2, ech-6, epg-2, F10E9.3, F23H12.5, H05C05.2, hum-5, ifbp-1, mdf-1, mrps-30, mthf-1, pcyt-2.1, pdhb-1, sop-2, T19B4.5, tbp-1, tcl-2, thum-1, wdr-23
